# 18593912-Table1

Organism: Homo sapiens
Source: Harmonizome dataset GeneSigDB Published Gene Signatures
Set type: PubMedID
Association: gene-PubMedID associations by PubMedID of publication reporting gene signature
Measurement: association by data aggregation

Genes (33):
- TNFAIP3 (TNF alpha induced protein 3)
- VIM (vimentin)
- IL10 (interleukin 10)
- YWHAZ (tyrosine 3-monooxygenase/tryptophan 5-monooxygenase activation protein zeta)
- ITGAM (integrin subunit alpha M)
- SHH (sonic hedgehog signaling molecule)
- MYB (MYB proto-oncogene, transcription factor)
- MYC (MYC proto-oncogene, bHLH transcription factor)
- CCND1 (cyclin D1)
- BCL2L1 (BCL2 like 1)
- APP (amyloid beta precursor protein)
- RB1 (RB transcriptional corepressor 1)
- IRF1 (interferon regulatory factor 1)
- CREBBP (CREB binding lysine acetyltransferase)
- IL15 (interleukin 15)
- ERBB2 (erb-b2 receptor tyrosine kinase 2)
- FN1 (fibronectin 1)
- EPO (erythropoietin)
- GRB2 (growth factor receptor bound protein 2)
- CDKN1B (cyclin dependent kinase inhibitor 1B)
- IGF2 (insulin like growth factor 2)
- EGFR (epidermal growth factor receptor)
- CDKN2A (cyclin dependent kinase inhibitor 2A)
- TGFBR2 (transforming growth factor beta receptor 2)
- BCL2 (BCL2 apoptosis regulator)
- MDM2 (MDM2 proto-oncogene)
- PRKAR1A (protein kinase cAMP-dependent type I regulatory subunit alpha)
- PABPC1 (poly(A) binding protein cytoplasmic 1)
- EGR1 (early growth response 1)
- RHOA (ras homolog family member A)
- CREB1 (cAMP responsive element binding protein 1)
- CD247 (CD247 molecule)
- MAPK7 (mitogen-activated protein kinase 7)

Study: PMID:18593912
Link: http://genesigdb.org/genesigdb/signaturedetail.jsp?signatureId=18593912-Table1
